stem cell differentiation
Danio rerio, Gene Ontology annotations

The process in which a relatively unspecialized cell acquires specialized features of a stem cell. A stem cell is a cell that retains the ability to divide and proliferate throughout life to provide progenitor cells that can differentiate into specialized cells.

Identifier: GO:0048863
Parent terms: is a cell differentiation
Child terms with annotated genes: cardioblast differentiation (10); neural crest cell differentiation (98); angioblast cell differentiation (1); stem cell development (83); stem cell fate commitment (6); hematopoietic stem cell differentiation (38); hepatoblast differentiation (1)
Aspect: biological process
Evidence codes: IEA electronic annotation; ISS sequence or structural similarity

Genes annotated directly (3):
- dlc (deltaC): involved in, IEA
- dla (deltaA): involved in, IEA
- dld (deltaD): involved in, IEA

Genes annotated directly: involved in, ISS (4):
psmd11a, mettl5, jarid2b, psmd11b

Further genes annotated to more specific terms (141):
rab11fip2, pard3ab, epas1a, wnt8a, chd7, rspo1, meox1, zfhx4, tfec, ap2a1, npas4l, rgs2, leo1, chd8, bif1.1, kctd15a, myca, rcc2, ptch2, cep41, gdnfa, hmgcs1, cygb1, esf1, prickle1b,
dlx2a, notch2, hdac1, sema3ab, kctd1, pdgfaa, thraa, notch1a, colec11, tfap2a, ovol1a, fn1a, satb2, bif1.2, tgfbr2b, cxcl8a, krt8, pparda, ttc8, fgf3, tncb, hdac4, kat6a, hal, glrx2,
sox19b, foxd3, ufl1, batf, kctd15b, polr1a, mib1, kbtbd8, ocrl, nr5a2, nrp1a, sema3d, krt18a.1, fev, capzb, nrarpa, pnn, wdr11, vcana, sf3b1, atp6v0a1a, adarb1a, sema3aa, fgf8a, med12,
gata2b, shha, hmgcrb, cnbpa, amer1, notch1b, mmp17b, phactr4b, tgfb3, jag2a, pdgfrb, alx3, lrp5, ptch1, tgfb1b, kita, ak2, erbb3b, lrsam1, coro1ca, foxc1b, wnt16, pdcd2, med14, csf3a,
jag1a, masp1, eys, phactr4a, alx1, foxe1, pef1, vwa1, hand2, sox8a, pax6b, col18a1a, adtrp1, tln1, srfa, dis3l2, eif3ba, foxc1a, rax, pdgfra, gria2a, osr1, acvr2aa, tbx1, radil,
sema3e, lef1, hoxb5b, nusap1, sema3c, olfm2a, alcama, paf1, smo, klhl12, cdh2, gpr171, pak1, wtip, nos1, tapt1b
